GO term: endothelin receptor activity
Species: Xenopus laevis
Database: Gene Ontology annotations
Description: Combining with endothelin and transmitting the signal across the membrane by activating an associated G-protein; promotes the exchange of GDP for GTP on the alpha subunit of a heterotrimeric G-protein complex.
Identifier: GO:0004962
Parent terms: is a G protein-coupled peptide receptor activity
Aspect: molecular function
Evidence codes: IEA electronic annotation

Genes annotated directly: enables, IEA (6):
- ednra.L (endothelin receptor type A L homeolog)
- ednra.S (endothelin receptor type A S homeolog)
- ednrb.L (endothelin receptor type B L homeolog)
- ednrb.S (endothelin receptor type B S homeolog)
- ednrb2.L (endothelin receptor B subtype 2 L homeolog)
- ednrb2.S (endothelin receptor B subtype 2 S homeolog)
